Organism: Mus musculus
Source: MSigDB 2026.2.Mm, Mammalian Phenotype Ontology

Members (6):
- Bmpr1a (bone morphogenetic protein receptor, type 1A)
- Bptf (bromodomain PHD finger transcription factor)
- Prkci (protein kinase C, iota)
- Rac1 (Rac family small GTPase 1)
- Acvr1 (activin A receptor, type 1)
- Ecsit (ECSIT signalling integrator)

Gene set: MP_THICK_EMBRYONIC_EPIBLAST
increased thickness of the transient structure derived from the inner cell mass which lies above the hypoblast; the epiblast tissue gives rise to the three primary germ layers (ectoderm, definitive endoderm, and mesoderm) and to the extraembryonic mesoderm of the visceral yolk sac, the allantois, and the amnion
Exact source: MP:0011190
